positive regulation of protein neddylation
Xenopus tropicalis, Gene Ontology annotations

Any process that activates or increases the frequency, rate or extent of protein neddylation.

Identifier: GO:2000436
Synonyms: positive regulation of RUB1-protein conjugation
Parent terms: is a positive regulation of protein modification by small protein conjugation or removal; is a regulation of protein neddylation
Regulates: positively regulates protein neddylation
Aspect: biological process
Evidence codes: IEA electronic annotation; ISS sequence or structural similarity

Genes annotated directly (3):
- dcun1d1 (DCN1, defective in cullin neddylation 1, domain containing 1): acts upstream of or within, IEA
- dcun1d2 (DCN1, defective in cullin neddylation 1, domain containing 2): acts upstream of or within, IEA
- dcun1d3 (DCN1, defective in cullin neddylation 1, domain containing 3): acts upstream of or within, ISS; IEA
